GO term: alpha-(1->3)-fucosyltransferase activity
Species: Macaca mulatta
Database: Gene Ontology annotations
Description: Catalysis of the transfer of an L-fucosyl group from GDP-beta-L-fucose to an acceptor molecule to form an alpha-(1->3) linkage.
Identifier: GO:0046920
Synonyms: alpha(1,3)-fucosyltransferase activity; alpha-(1,3)-fucosyltransferase activity; alpha-1,3-fucosyltransferase activity
Parent terms: is a fucosyltransferase activity
Child terms with annotated genes: 4-galactosyl-N-acetylglucosaminide 3-alpha-L-fucosyltransferase activity (3)
Aspect: molecular function
Evidence codes: IBA biological aspect of ancestor; IEA electronic annotation

Genes annotated directly (4):
- FUT7 (fucosyltransferase 7): enables, IEA
- FUT9 (fucosyltransferase 9): enables, IEA
- POFUT4 (protein O-fucosyltransferase 4): enables, IEA; IBA
- POFUT3 (protein O-fucosyltransferase 3): enables, IEA

Further genes annotated to more specific terms (1):
- A0A5F7ZJX0
